Organism: Homo sapiens
Source: ChEA3 tissue library, all tissues
Content: genes co-expressed with the factor in samples of this tissue

Co-expressed genes (300):
SRRM2, SF1, GRK2, PACS1, LENG8, KLF13, CYTH1, ARHGEF1, NLRC5, TRAPPC10, KMT2B, FBRS, SUN2, AKNA, MLLT6, NBEAL2, UPF1, SRCAP, STAT6, EHBP1L1, CCDC88C, SEC16A, TYK2, DNM2, MYO9B,
EML3, BAZ2A, SETD1B, ARHGAP45, CHD3, ANAPC2, MCL1, PCNX3, SMCR8, BCL9L, KDM5C, LRCH4, SEPTIN9, PPP6R1, MARK2, FMNL1, NUMA1, KHNYN, ARAP1, CIC, EEIG1, PRR12, ZNF592, ELF4, TEP1,
DENND4B, ACIN1, ETS1, GAK, TMC6, PBX2, ADAR, RAPGEF1, ZMIZ2, SUPT6H, TMC8, RASGRP2, ATP2A3, MEF2D, CRTC2, MYH9, CSK, ARHGAP4, SBNO2, CREBBP, MINK1, HTT, ARHGAP30, CSNK1G2, RNF213,
PRRC2A, REXO1, BRD2, TMEM259, ARHGEF18, PIK3CD, CCDC88B, ISY1-RAB43, TMEM63A, HNRNPUL1, SH3BP1, FAM53B, ATG2A, CARMIL2, DDX17, CLASRP, RASA3, DOCK2, RNF44, PLCB2, CPSF7, DIAPH1, ABCA7, ARHGAP27, TRRAP,
PHRF1, TLN1, KMT2D, IKZF1, WDR81, CDC42SE1, GRK6, PTK2B, ADCY7, BLTP2, ATXN1L, ATXN2L, INPPL1, PREX1, SBF1, ADGRE5, UBTF, ZDHHC5, ATXN7L3, SNRNP70, TGOLN2, INTS1, DOCK8, EP300, NOP53,
ZSWIM8, PGGHG, PPP1R9B, ARHGEF2, WDTC1, WIPF1, NOP9, SP1, NLRP1, CARD11, CTDSP1, RAB35, ENGASE, TRIM25, GMIP, TNRC18, ASXL1, TCF20, ZNF316, MAP3K3, SMAP2, PSD4, AKT1, NUP210, MAPKAPK2,
PIEZO1, POLR2A, AHNAK, KDM6B, PKD1P1, RXRA, RARA, XPO6, CMTR1, TATDN2, POM121, XAB2, TGFB1, TTC7A, DCAF15, DGKD, ATP13A1, TMEM127, TCIRG1, ITGAL, RBM33, U2AF2, TNK2, DENND1C, PHF12,
ZNF865, TRAPPC14, TEPSIN, SSH2, CABIN1, MAML1, TBC1D2B, USP19, HLA-B, CUL9, HDAC7, MYO1G, SYMPK, IL4R, KDM4B, GNAI2, IGF2R, SMG5, MARF1, NCOR2, RP11-958N24.1, EVL, RASSF5, CTDSP2, KLF2,
PRMT2IP, WASH5P, PRPF8, STAT5B, MKNK2, RASAL3, ANKRD52, RP11-488L18.4, DIDO1, PXN, WDR26, NADK, IL17RA, DGKZ, LRP10, FLII, TRANK1, PITPNM1, PRKCD, CICP14, BTN3A1, ANXA11, OGFR, MBD6, HLA-A,
USF2, PRKD2, RBL2, AKAP13, JADE2, RIN3, TAOK2, DNAH1, WNK1, UBN1, SKI, MED13L, SART1, MAN2C1, UNC13D, FAM120A, CORO1A, PPTC7, EIF4G1, GATAD2A, SMG1, PRRC2B, CNOT3, RNF166, CRYBG1,
PER1, MOGS, FAM193B, SIPA1, HUWE1, SYVN1, ULK1, AP5B1, HLA-E, UBR4, ESYT2, TNFRSF14, AKAP17A, FURIN, TPT1, RELT, RNF169, CIITA, HNRNPUL2, TRABD, VASP, NCKAP1L, EFHD2, LCP1, CTB-133G6.1,
SLC12A6, RP11-206L10.2, RPS6KA4, IQSEC1, EP400, THEMIS2, HCLS1, SIPA1L3, PARP10, PTPRC, SLC12A9, ABHD17A, UBP1, HNRNPL, LDB1, PPP1R18, MAPK8IP3, ZAP70, SLC9A8, NDOR1, WAS, CCAR2, PPP1R12C, ERF, IL10RA

Transcription factor: KDM2A (lysine demethylase 2A)
